Organism: Mus musculus
Source: miEAA, GO Annotations indirect mature

microRNAs (1):
mmu-miR-181a-5p

microRNA set: negative regulation of establishment of Sertoli cell barrier (GO:1904445)
